Organism: Mus musculus
Source: miEAA, GO Annotations indirect mature

microRNAs (63):
- mmu-miR-3471
- mmu-miR-152-3p
- mmu-miR-362-3p
- mmu-miR-3470b
- mmu-miR-369-3p
- mmu-miR-425-5p
- mmu-miR-3087-3p
- mmu-miR-669c-3p
- mmu-miR-155-5p
- mmu-miR-410-3p
- mmu-miR-532-5p
- mmu-miR-344-3p
- mmu-miR-148a-3p
- mmu-miR-466q
- mmu-miR-324-3p
- mmu-miR-30e-5p
- mmu-miR-204-5p
- mmu-miR-495-3p
- mmu-miR-3074-2-3p
- mmu-miR-24-3p
- mmu-miR-181a-5p
- mmu-miR-19b-3p
- mmu-miR-211-5p
- mmu-miR-183-5p
- mmu-miR-7b-5p
- mmu-miR-1927
- mmu-miR-329-3p
- mmu-miR-709
- mmu-miR-136-5p
- mmu-miR-149-5p
- mmu-miR-669f-3p
- mmu-miR-466m-3p
- mmu-miR-205-5p
- mmu-miR-34b-5p
- mmu-miR-541-5p
- mmu-miR-466f-3p
- mmu-miR-466o-3p
- mmu-miR-1192
- mmu-miR-298-5p
- mmu-miR-146b-5p
- mmu-miR-129-2-3p
- mmu-miR-5128
- mmu-miR-758-3p
- mmu-miR-344e-3p
- mmu-miR-297a-5p
- mmu-miR-26a-5p
- mmu-miR-344d-3p
- mmu-miR-467f
- mmu-miR-511-5p
- mmu-miR-9-5p
- mmu-miR-129-1-3p
- mmu-miR-301b-3p
- mmu-miR-146a-5p
- mmu-miR-148b-3p
- mmu-miR-15a-5p
- mmu-miR-374b-5p
- mmu-miR-223-3p
- mmu-miR-190a-5p
- mmu-miR-340-5p
- mmu-miR-1896
- mmu-miR-17-5p
- mmu-miR-804
- mmu-miR-362-5p

microRNA set: regulation of neurotransmitter receptor localization to postsynaptic specialization membrane (GO:0098696)
